Organism: Homo sapiens
Source: DisGeNET, all sources
Class: Finding

Score 0.1 to 0.3 (8):
- KRT6A (keratin 6A)
- KRT6B (keratin 6B)
- KRT16 (keratin 16)
- KRT17 (keratin 17)
- PEX1 (peroxisomal biogenesis factor 1)
- PEX6 (peroxisomal biogenesis factor 6)
- GJB6 (gap junction protein beta 6)
- RNU4ATAC (RNA, U4atac small nuclear)

Disease: Abnormality of nail color
UMLS: C4020960
